Therapeutic Target Database, literature-reported target

Drugs by highest clinical status
Investigative: ISIS 16518; PLSQETFSDLWKLLPEN-NH2 (inhibitor); NSC-66811 (inhibitor); ISIS 16507; NUTLIN-3 (inhibitor); NU-8231 (inhibitor)

Function: Inhibits p53/TP53- and p73/TP73-mediated cell cycle arrest and apoptosis by binding its transcriptional activation domain. Also acts as a ubiquitin ligase E3 toward itself and ARRB1. Permits the nuclear export of p53/TP53. Promotes proteasome-dependent ubiquitin-independent degradation of retinoblastoma RB1 protein. Inhibits DAXX-mediated apoptosis by inducing its ubiquitination and degradation. Component of the TRIM28/KAP1-MDM2-p53/TP53 complex involved in stabilizing p53/TP53. Also component of the TRIM28/KAP1-ERBB4-MDM2 complex which links growth factor and DNA damage response pathways. Mediates ubiquitination and subsequent proteasome degradation of DYRK2 in nucleus. Ubiquitinates IGF1R and SNAI1 and promotes them to proteasomal degradation. Ubiquitinates DCX, leading to DCX degradation and reduction of the dendritic spine density of olfactory bulb granule cells. Ubiquitinates DLG4, leading to proteasomal degradation of DLG4 which is required for AMPA receptor endocytosis. E3 ubiquitin-protein ligase that mediates ubiquitination of p53/TP53, leading to its degradation by the proteasome.
EC number: EC 2.3.2.27
Class: mRNA target
Synonyms: RING-type E3 ubiquitin transferase Mdm2 (mRNA); P53-binding protein Mdm2 (mRNA); Oncoprotein Mdm2 (mRNA); MDM2 protein (mRNA); Hdm2 (mRNA); E3 ubiquitin-protein ligase Mdm2 (mRNA); Double minute 2 protein (mRNA)
Gene: MDM2
Target: Mdm2 messenger RNA (MDM2 mRNA)
